Phenotype: Decreased circulating plasminogen concentration
Species: Homo sapiens
Database: Human Phenotype Ontology gene annotations
Description: The concentration of plasminogen in the blood circulation is below the lower limit of normal.
Identifier: HP:0040228
Synonyms: Decreased plasminogen concentration; Decreased plasminogen level; Decreased plasminogen level in blood; Hypoplasminogenemia; Reduced plasminogen concentration; Reduced plasminogen level
Parent terms: is a Abnormality of the common coagulation pathway; is a Decreased circulating globulin concentration

Genes with this phenotype in their diseases (2):
- PLG (plasminogen): hypoplasminogenemia (OMIM:217090, 2/2); Hypoplasminogenemia (ORPHA:722, very frequent)
- SERPINE1 (serpin family E member 1): Congenital plasminogen activator inhibitor type 1 deficiency (ORPHA:465, very frequent)
